# bmp2k

Organism: Homo sapiens
Source: Harmonizome dataset GeneRIF Biological Term Annotations
Set type: biological term
Association: gene-biological term associations from literature-supported statements describing functions of genes
Measurement: association by literature curation

BMP2 inducible kinase. This gene is the human homolog of mouse BMP-2-inducible kinase. Bone morphogenic proteins (BMPs) play a key role in skeletal development and patterning. Expression of the mouse gene is increased during BMP-2 induced differentiation and the gene product is a putative serine/threonine protein kinase containing a nuclear localization signal. Therefore, the protein encoded by this human homolog is thought to be a protein kinase with a putative regulatory role in attenuating the program of osteoblast differentiation. Two transcript variants encoding different isoforms have been found for this gene. [provided by RefSeq, Jul 2008] (NCBI Entrez Gene Database, 55589)

Genes (3):
BMP2K, MIR1228, MIR637
